Organism: Homo sapiens
Source: GTRD 20.06 (part 9 of 12)
Method: at least one ChIP-seq meta-cluster of the factor in the promoter, -1000 to +100 bp from the transcription start site

Bound genes, continued:
LOC101929270 LOC101929297 LOC101929305 LOC101929408 LOC101929457 LOC101929470 LOC101929488 LOC101929494 LOC101929532 LOC101929536 LOC101929538 LOC101929566 LOC101929609 LOC101929657 LOC101929698 LOC101930028 LOC101930276 LOC102467226 LOC102546299 LOC102723305 LOC102723324 LOC102723335 LOC102723341 LOC102723413 LOC102723566
LOC102723690 LOC102723701 LOC102723831 LOC102723834 LOC102723838 LOC102723878 LOC102723896 LOC102723971 LOC102724023 LOC102724087 LOC102724135 LOC102724159 LOC102724178 LOC102724220 LOC102724323 LOC102724357 LOC102724434 LOC102724446 LOC102724511 LOC102724594 LOC102724624 LOC102724768 LOC105274304 LOC105369147 LOC105369167
LOC105369306 LOC105369308 LOC105369329 LOC105369515 LOC105369595 LOC105369728 LOC105369736 LOC105369885 LOC105369908 LOC105369911 LOC105369995 LOC105370047 LOC105370061 LOC105370103 LOC105370349 LOC105370455 LOC105370489 LOC105370532 LOC105370645 LOC105370670 LOC105370777 LOC105370781 LOC105370792 LOC105370802 LOC105370906
LOC105370921 LOC105370941 LOC105370947 LOC105370969 LOC105370993 LOC105371022 LOC105371046 LOC105371062 LOC105371083 LOC105371129 LOC105371240 LOC105371279 LOC105371296 LOC105371335 LOC105371430 LOC105371508 LOC105371559 LOC105371597 LOC105371712 LOC105371735 LOC105371757 LOC105371762 LOC105371773 LOC105371789 LOC105371824
LOC105371899 LOC105371956 LOC105371993 LOC105372040 LOC105372058 LOC105372066 LOC105372068 LOC105372069 LOC105372107 LOC105372132 LOC105372143 LOC105372155 LOC105372165 LOC105372187 LOC105372209 LOC105372244 LOC105372253 LOC105372295 LOC105372316 LOC105372424 LOC105372430 LOC105372435 LOC105372441 LOC105372480 LOC105372558
LOC105372705 LOC105372710 LOC105372725 LOC105372738 LOC105372832 LOC105372969 LOC105372988 LOC105373223 LOC105373346 LOC105373373 LOC105373411 LOC105373418 LOC105373496 LOC105373757 LOC105373888 LOC105373953 LOC105373974 LOC105374041 LOC105374042 LOC105374088 LOC105374171 LOC105374235 LOC105374308 LOC105374328 LOC105374516
LOC105374593 LOC105374629 LOC105374647 LOC105374655 LOC105374768 LOC105374780 LOC105374796 LOC105374901 LOC105374971 LOC105375050 LOC105375115 LOC105375168 LOC105375224 LOC105375268 LOC105375303 LOC105375341 LOC105375344 LOC105375366 LOC105375448 LOC105375483 LOC105375556 LOC105375589 LOC105375610 LOC105375614 LOC105375743
LOC105375781 LOC105375826 LOC105375875 LOC105375878 LOC105375903 LOC105375924 LOC105375992 LOC105376034 LOC105376060 LOC105376070 LOC105376314 LOC105376350 LOC105376588 LOC105376713 LOC105376805 LOC105376892 LOC105376944 LOC105377134 LOC105377155 LOC105377203 LOC105377205 LOC105377259 LOC105377329 LOC105377366 LOC105377543
LOC105377603 LOC105377730 LOC105377797 LOC105377862 LOC105378242 LOC105378289 LOC105378305 LOC105378333 LOC105378482 LOC105378933 LOC105379109 LOC105379178 LOC105379230 LOC105379311 LOC105379327 LOC105379388 LOC107984010 LOC107984195 LOC107984399 LOC107984643 LOC107984851 LOC107984918 LOC107984948 LOC107985020 LOC107985101
LOC107985122 LOC107985380 LOC107985432 LOC107985433 LOC107985532 LOC107985535 LOC107985579 LOC107985688 LOC107985789 LOC107985792 LOC107986163 LOC107986178 LOC107986208 LOC107986237 LOC107986277 LOC107986337 LOC107986400 LOC107986448 LOC107986768 LOC107986822 LOC107986837 LOC107986951 LOC107987282 LOC110467521 LOC110467522
LOC110467523 LOC112268032 LOC112268136 LOC112268173 LOC112268198 LOC112268252 LOC112268270 LOC112268411 LOC112268475 LOC115308161 LOC117779438 LOC122526780 LOC124900184 LOC124900188 LOC124900192 LOC124900193 LOC124900202 LOC124900217 LOC124900230 LOC124900240 LOC124900242 LOC124900243 LOC124900246 LOC124900256 LOC124900268
LOC124900270 LOC124900275 LOC124900277 LOC124900285 LOC124900291 LOC124900293 LOC124900305 LOC124900311 LOC124900316 LOC124900320 LOC124900324 LOC124900329 LOC124900339 LOC124900347 LOC124900361 LOC124900370 LOC124900371 LOC124900372 LOC124900375 LOC124900379 LOC124900383 LOC124900398 LOC124900399 LOC124900400 LOC124900410
LOC124900414 LOC124900430 LOC124900431 LOC124900432 LOC124900433 LOC124900435 LOC124900438 LOC124900440 LOC124900449 LOC124900450 LOC124900457 LOC124900470 LOC124900476 LOC124900492 LOC124900500 LOC124900516 LOC124900520 LOC124900521 LOC124900530 LOC124900536 LOC124900557 LOC124900558 LOC124900559 LOC124900562 LOC124900563
LOC124900637 LOC124900775 LOC124900824 LOC124900891 LOC124900916 LOC124901020 LOC124901048 LOC124901122 LOC124901165 LOC124901355 LOC124901405 LOC124901409 LOC124901449 LOC124901508 LOC124901525 LOC124901526 LOC124901582 LOC124901619 LOC124901856 LOC124901861 LOC124901990 LOC124902013 LOC124902045 LOC124902062 LOC124902101
LOC124902108 LOC124902280 LOC124902439 LOC124902453 LOC124902477 LOC124902568 LOC124902573 LOC124902629 LOC124902694 LOC124902723 LOC124902727 LOC124902752 LOC124902769 LOC124902815 LOC124902824 LOC124902828 LOC124902847 LOC124902860 LOC124902888 LOC124902923 LOC124902940 LOC124903031 LOC124903074 LOC124903372 LOC124903398
LOC124903417 LOC124903523 LOC124903567 LOC124903574 LOC124903587 LOC124903615 LOC124903619 LOC124903629 LOC124903667 LOC124903670 LOC124903750 LOC124903770 LOC124903852 LOC124903883 LOC124903931 LOC124903956 LOC124904039 LOC124904048 LOC124904072 LOC124904151 LOC124904152 LOC124904154 LOC124904242 LOC124904382 LOC124904411
LOC124904478 LOC124904498 LOC124904522 LOC124904535 LOC124904542 LOC124904544 LOC124904546 LOC124904553 LOC124904613 LOC124904631 LOC124904642 LOC124904671 LOC124904686 LOC124904687 LOC124904695 LOC124904701 LOC124904769 LOC124904795 LOC124904802 LOC124904806 LOC124904812 LOC124904863 LOC124904882 LOC124904890 LOC124904917
LOC124904963 LOC124904965 LOC124904974 LOC124904984 LOC124905012 LOC124905013 LOC124905040 LOC124905067 LOC124905068 LOC124905069 LOC124905092 LOC124905119 LOC124905134 LOC124905166 LOC124905170 LOC124905176 LOC124905258 LOC124905268 LOC124905290 LOC124905293 LOC124905349 LOC124905716 LOC124905951 LOC124906002 LOC124906013
LOC124906135 LOC124906140 LOC124906145 LOC124906195 LOC124906209 LOC124906346 LOC124906348 LOC124906350 LOC124906377 LOC124906379 LOC124906380 LOC124906382 LOC124906685 LOC124906712 LOC124906892 LOC124907725 LOC124907880 LOC124907890 LOC124908064 LOC124909376 LOC124909425 LOC124909496 LOC127814295 LOC154449 LOC158434
LOC196469 LOC283038 LOC283683 LOC284788 LOC284798 LOC285097 LOC285804 LOC286083 LOC286177 LOC317727 LOC338694 LOC339298 LOC339685 LOC339966 LOC340512 LOC347097 LOC375196 LOC388248 LOC388282 LOC389199 LOC389602 LOC390251 LOC391674 LOC391711 LOC392145
LOC392787 LOC400026 LOC400347 LOC400622 LOC400627 LOC401442 LOC401957 LOC403312 LOC441179 LOC441239 LOC442427 LOC442497 LOC613206 LOC642361 LOC643307 LOC643381 LOC644169 LOC645967 LOC646012 LOC646548 LOC647132 LOC651644 LOC729532 LOC729654 LOC729707
LOC729732 LOC729998 LOC730098 LOC730338 LOC730668 LOC780529 LOH12CR2 LOLI1 LONP1 LONP2 LONRF1 LONRF2P1 LONRF3 LOX LOXHD1 LOXL1 LOXL1-AS1 LOXL2 LOXL2-AS1 LOXL3 LOXL4 LPAR1 LPAR2 LPAR3 LPAR5
LPAR6 LPCAT1 LPCAT2 LPCAT2BP LPCAT3 LPCAT4 LPGAT1 LPGAT1-AS1 LPIN1 LPIN2 LPIN3 LPL LPO LPP LPP-AS2 LPXN LRAT LRATD1 LRATD2 LRBA LRBA-AS1 LRCH1 LRCH2 LRCH3 LRCH4
LRCOL1 LRFN1 LRFN2 LRFN3 LRFN4 LRFN5 LRG1 LRGUK LRIF1 LRIG1 LRIG2 LRIG2-DT LRIG3 LRIG3-DT LRIT1 LRIT3 LRMDA LRP1 LRP1-AS LRP10 LRP11 LRP11-AS1 LRP12 LRP1B LRP2
LRP2BP LRP3 LRP4 LRP4-AS1 LRP5 LRP5L LRP6 LRP8 LRPAP1 LRPPRC LRR1 LRRC1 LRRC1-DT LRRC10B LRRC14 LRRC14B LRRC15 LRRC17 LRRC2 LRRC2-AS1 LRRC20 LRRC23 LRRC24 LRRC25 LRRC26
LRRC27 LRRC28 LRRC3 LRRC3-DT LRRC31 LRRC32 LRRC32-AS1 LRRC34 LRRC34P2 LRRC36 LRRC37A11P LRRC37A15P LRRC37A16P LRRC37A17P LRRC37A3 LRRC37A5P LRRC37A6P LRRC37A7P LRRC37B LRRC38 LRRC3B LRRC4 LRRC40 LRRC41 LRRC42
LRRC43 LRRC45 LRRC46 LRRC47 LRRC49 LRRC4B LRRC4C LRRC51 LRRC52 LRRC52-AS1 LRRC55 LRRC56 LRRC57 LRRC58 LRRC59 LRRC61 LRRC63 LRRC69 LRRC7 LRRC70 LRRC71 LRRC72 LRRC73 LRRC74B LRRC75A
LRRC75B LRRC77P LRRC78P LRRC8A LRRC8B LRRC8C LRRC8C-DT LRRC8D LRRC8E LRRC9 LRRCC1 LRRD1 LRRFIP1 LRRFIP2 LRRFIP2P1 LRRIQ1 LRRIQ3 LRRK1 LRRK2 LRRN1 LRRN2 LRRN4 LRRTM3 LRSAM1 LRTM1
LRTM2 LRWD1 LSAMP LSG1 LSINCT5 LSM1 LSM10 LSM11 LSM12 LSM14A LSM14B LSM2 LSM3 LSM4 LSM5 LSM6 LSM7 LSM8 LSMEM1 LSP1 LSP1P1 LSR LSS LST1 LTA
LTA4H LTAP1 LTB LTB4R LTB4R2 LTBP1 LTBP2 LTBP3 LTBP4 LTBR LTC4S LTF LTK LTN1 LTO1 LTO1P1 LTV1 LTV1P1 LUADT1 LUC7L LUC7L2 LUC7L3 LUCAT1 LUM LURAP1
LURAP1L LURAP1L-AS1 LUZP1 LUZP2 LUZP4P1 LVRN LXN LY6D LY6E LY6G5C LY6G6F LY6G6F-LY6G6D LY6H LY6K LY6L LY6S-AS1 LY75 LY75-CD302 LY86 LY86-AS1 LY9 LY96 LYAR LYG2 LYL1
LYN LYNX1 LYPD1 LYPD2 LYPD3 LYPD4 LYPD5 LYPD6 LYPD6B LYPD8 LYPLA1 LYPLA2 LYPLAL1 LYPLAL1-DT LYRM1 LYRM2 LYRM4 LYRM4-AS1 LYRM7 LYRM9 LYSET LYSMD1 LYSMD2 LYSMD3 LYSMD4
LYST LYST-AS1 LYVE1 LYZ LYZL4 LYZL6 LZIC LZTFL1 LZTR1 LZTS1 LZTS2 LZTS3 M1AP M6PR MAB21L1 MAB21L3 MAB21L4 MACC1 MACC1-OT1 MACF1 MACIR MACO1 MACROD1 MACROD2 MACROD2-IT1
MACROH2A1 MACROH2A2 MAD1L1 MAD2L1 MAD2L1BP MAD2L2 MADCAM1 MADD MAEA MAEL MAF MAF1 MAFA MAFA-AS1 MAFB MAFF MAFG MAFG-AS1 MAFK MAFTRR MAG MAGEA1 MAGEA12 MAGEA8 MAGEB1
MAGEB10 MAGEB16 MAGEB2 MAGEC1 MAGED1 MAGED2 MAGEF1 MAGEH1 MAGEL2 MAGI1 MAGI1-IT1 MAGI2 MAGI2-AS3 MAGI3 MAGIX MAGOH MAGOH-DT MAGOHB MAGT1 MAHAC MAIP1 MAJIN MAK MAK16 MAL
MAL2 MALAT1 MALL MALRD1 MALRD1-AS1 MALSU1 MALT1 MALT1-AS1 MAMDC2-AS1 MAMDC4 MAML1 MAML2 MAML3 MAMLD1 MAMSTR MAN1A1 MAN1A2 MAN1B1 MAN1B1-DT MAN1C1 MAN2A1 MAN2A2 MAN2B1 MAN2B2 MAN2C1
MANBA MANBAL MANCR MANEA MANEA-DT MANEAL MANF MANSC1 MANSC4 MAOA MAOB MAP1A MAP1B MAP1LC3A MAP1LC3B MAP1LC3B2 MAP1S MAP2 MAP2K1 MAP2K2 MAP2K3 MAP2K4 MAP2K4P1 MAP2K5 MAP2K5-DT
MAP2K6 MAP2K7 MAP3K1 MAP3K10 MAP3K11 MAP3K12 MAP3K13 MAP3K14 MAP3K15 MAP3K19 MAP3K2 MAP3K2-DT MAP3K20 MAP3K20-AS1 MAP3K21 MAP3K3 MAP3K4 MAP3K4-AS1 MAP3K5 MAP3K5-AS1 MAP3K6 MAP3K7 MAP3K7CL MAP3K8 MAP3K9
MAP3K9-DT MAP4 MAP4K1 MAP4K1-AS1 MAP4K2 MAP4K3 MAP4K3-DT MAP4K4 MAP4K5 MAP6 MAP6D1 MAP7 MAP7-AS1 MAP7D1 MAP7D2 MAP7D3 MAP9 MAPDA MAPK1 MAPK10 MAPK11 MAPK12 MAPK13 MAPK14 MAPK15
MAPK1IP1L MAPK3 MAPK4 MAPK6 MAPK6-DT MAPK7 MAPK8 MAPK8IP1 MAPK8IP1P1 MAPK8IP2 MAPK8IP3 MAPK8IP3-AS1 MAPK9 MAPK9-DT MAPKAP1 MAPKAPK2 MAPKAPK3 MAPKAPK5 MAPKAPK5-AS1 MAPKBP1 MAPRE1 MAPRE2 MAPRE3 MAPRE3-AS1 MAPT
MAPT-IT1 MARCHF1 MARCHF10 MARCHF10-AS1 MARCHF10-DT MARCHF11 MARCHF2 MARCHF3 MARCHF4 MARCHF5 MARCHF6 MARCHF6-DT MARCHF7 MARCHF8 MARCHF9 MARCKS MARCKSL1 MARCO MARF1 MARK1 MARK2 MARK2P19 MARK2P5 MARK3 MARK4
MARS1 MARS2 MARVELD1 MARVELD2 MARVELD3 MAS1LP1 MASCRNA MASP1 MASP2 MAST1 MAST2 MAST3 MAST4 MASTL MAT1A MAT2A MAT2B MATCAP1 MATCAP2 MATK MATN1 MATN1-AS1 MATN2 MATN3 MATN4
MATR3 MAU2 MAVS MAX MAZ MB MB21D2 MBD1 MBD2 MBD3 MBD3L1 MBD4 MBD5 MBD6 MBIP MBL1P MBLAC1 MBLAC2 MBNL1 MBNL1-AS1 MBNL2 MBNL3 MBOAT1 MBOAT2 MBOAT4
MBOAT7 MBP MBTD1 MBTPS1 MBTPS2 MC1R MC3R MC5R MCAM MCAT MCC MCCC1 MCCC2 MCEE MCEMP1 MCF2 MCF2L MCF2L2 MCF2L2P1 MCFD2 MCFD2-AS1 MCHR1 MCHR2-AS1 MCIDAS MCL1
MCM10 MCM2 MCM3 MCM3AP MCM3AP-AS1 MCM4 MCM5 MCM6 MCM7 MCM8 MCM8-AS1 MCM9 MCMBP MCMDC2 MCOLN1 MCOLN2 MCOLN3 MCPH1 MCPH1-DT MCRIP1 MCRIP2 MCRS1 MCTP1 MCTP2 MCTS1
MCTS2 MCU MCUB MCUR1 MDC1 MDC1-AS1 MDFI MDFIC MDGA1 MDGA2 MDH1 MDH1B MDH2 MDK MDM2 MDM4 MDN1 MDP1 MDS2 ME1 ME2 ME3 MEA1 MEAF6 MEAK7
MECOM MECP2 MECR MED1 MED10 MED11 MED12 MED12L MED13 MED13L MED14 MED15 MED16 MED17 MED18 MED19 MED20 MED21 MED22 MED23 MED24 MED25 MED26 MED27 MED28
MED28-DT MED29 MED30 MED31 MED4 MED6 MED7 MED8 MED9 MEDAG MEF2A MEF2C MEF2C-AS1 MEF2C-AS2 MEF2D MEFV MEG3 MEGF10 MEGF11 MEGF6 MEGF8 MEGF9 MEI1 MEIG1 MEIKIN
MEIOB MEIOC MEIOSIN MEIS1 MEIS1-AS2 MEIS2 MEIS3 MEIS3P2 MELK MELTF MELTF-AS1 MEMO1 MEMO1P4 MEMO1P5 MEN1 MEOX1 MEOX2 MEPCE MERTK MESD MESP1 MESP2 MEST MESTIT1 MET
METAP1 METAP1D METAP2 Metazoa_SRP METRN METRNL METTL1 METTL13 METTL14 METTL14-DT METTL15 METTL16 METTL17 METTL18 METTL21A METTL21AP1 METTL21C METTL21EP METTL22 METTL23 METTL24 METTL25 METTL25B METTL26 METTL27
METTL2A METTL2B METTL3 METTL4 METTL5 METTL6 METTL8 METTL9 MEX3A MEX3B MEX3C MEX3D MFAP1 MFAP2 MFAP3 MFAP4 MFF MFF-DT MFGE8 MFHAS1 MFN1 MFN2 MFNG MFSD1 MFSD11
MFSD12 MFSD2A MFSD2B MFSD6 MFSD6L MFSD8 MGA MGAM MGAM2 MGAT1 MGAT2 MGAT3 MGAT4A MGAT4B MGAT4C MGAT4D MGAT4EP MGAT5 MGAT5B MGC16275 MGC27382 MGLL MGME1 MGMT MGP
MGRN1 MGST1 MGST2 MGST3 MHENCR MIA MIA2 MIA2-AS1 MIA3 MIAT MIATNB MIB1 MIB2 MICA MICAL1 MICAL2 MICAL3 MICALL1 MICALL2 MICB MICF MICOS10 MICOS10-DT MICOS13 MICU1
MICU2 MICU3 MID1 MID1IP1 MID2 MIDEAS MIDEAS-AS1 MIDN MIEF1 MIEF2 MIEN1 MIER1 MIER2 MIER3 MIF MIF4GD MIF4GD-DT MIGA1 MIGA2 MIIP MILIP MILR1 MIMS1 MIMS2 MIMT1
MINAR1 MINCR MINDY1 MINDY2 MINDY2-DT MINDY3 MINDY4 MINDY4B MINK1 MINPP1 MIOS MIOX MIOXP1 MIP MIPEP MIPEPP3 MIPOL1 MIR1-1 MIR1-1HG MIR100HG MIR101-2 MIR103B2 MIR106AHG MIR10B MIR1180
MIR1185-2 MIR1193 MIR1200 MIR1202 MIR1205 MIR1207 MIR1208 MIR1224 MIR1225 MIR1226 MIR1228 MIR1229 MIR122HG MIR1237 MIR1238 MIR124-1HG MIR124-2 MIR124-2HG MIR124-3 MIR1244-2 MIR1244-3 MIR1244-4 MIR1245B MIR1250 MIR1253
MIR1258 MIR125A MIR126 MIR1260A MIR1268B MIR127 MIR1273C MIR1275 MIR1276 MIR1282 MIR1284 MIR1286 MIR1289-1 MIR129-2 MIR1293 MIR1297 MIR1299 MIR1301 MIR1302-1 MIR1302-3 MIR1302-4 MIR1302-5 MIR1302-7 MIR130AHG MIR132
MIR1343 MIR135A2 MIR135B MIR136 MIR137HG MIR138-2 MIR139 MIR140 MIR141 MIR142HG MIR145 MIR146B MIR1470 MIR148A MIR148B MIR149 MIR150 MIR151A MIR152 MIR153-1 MIR1537 MIR1538 MIR155HG MIR17HG MIR181A2HG
MIR181B2 MIR181C MIR181D MIR182 MIR183 MIR184 MIR185 MIR186 MIR187 MIR188 MIR190A MIR190B MIR191 MIR1913 MIR1915 MIR1915HG MIR193A MIR193B MIR193BHG MIR194-2HG MIR196A1 MIR196A2 MIR1976 MIR199A1 MIR199A2
MIR199B MIR200A MIR200B MIR200C MIR200CHG MIR202HG MIR203A MIR203B MIR205HG MIR206 MIR208A MIR208B MIR210 MIR210HG MIR2113HG MIR2114 MIR2116 MIR212 MIR216A MIR218-2 MIR219A1 MIR219A2HG MIR219B MIR223HG MIR2276
MIR22HG MIR2392 MIR23A MIR23B MIR2467 MIR25 MIR2681 MIR26A1 MIR27A MIR298 MIR300 MIR301B MIR3065 MIR3074 MIR30A MIR30B MIR30C2 MIR3115 MIR3120 MIR3124 MIR3125 MIR3126 MIR3127 MIR3128 MIR3131
MIR3132 MIR3137 MIR3138 MIR3139 MIR3140 MIR3142HG MIR3143 MIR3147 MIR3147HG MIR3150A MIR3150BHG MIR3151 MIR3153 MIR3154 MIR3155A MIR3156-1 MIR3158-1 MIR3158-2 MIR3161 MIR3163 MIR3165 MIR3166 MIR3169 MIR3173 MIR3176
MIR3177 MIR3178 MIR3180-4 MIR3180-5 MIR3181 MIR3183 MIR3185 MIR3186 MIR3187 MIR3188 MIR3189 MIR3190 MIR3193 MIR3195 MIR3196 MIR3197 MIR3198-1 MIR3199-1 MIR3199-2 MIR31HG MIR32 MIR3200 MIR3202-2 MIR320A MIR320B1
MIR320C1 MIR323B MIR324 MIR326 MIR328 MIR329-1 MIR329-2 MIR338 MIR339 MIR33A MIR33B MIR340 MIR342 MIR345 MIR346 MIR34AHG MIR34B MIR34C MIR3529 MIR3591 MIR361 MIR3613 MIR3619 MIR362 MIR3621
MIR3622B MIR3646 MIR3650 MIR3651 MIR3657 MIR3659 MIR3659HG MIR365A MIR365BHG MIR3661 MIR3662 MIR3663 MIR3665 MIR3667 MIR3667HG MIR3677 MIR3678 MIR3680-1 MIR3681HG MIR3684 MIR3686 MIR369 MIR370 MIR375 MIR376A1
MIR376A2 MIR376B MIR377 MIR378A MIR378C MIR378D2HG MIR378F MIR378G MIR381 MIR381HG MIR383 MIR3907 MIR3912 MIR3913-1 MIR3918 MIR3919 MIR3920 MIR3921 MIR3922 MIR3925 MIR3927 MIR3928 MIR3929 MIR3934 MIR3936
MIR3936HG MIR3939 MIR3943 MIR3944 MIR3945 MIR3945HG MIR3972 MIR3973 MIR3976 MIR3976HG MIR3978 MIR410 MIR425 MIR4251 MIR4256 MIR4257 MIR4258 MIR4259 MIR4261 MIR4265 MIR4269 MIR4270 MIR4274 MIR4276 MIR4277
MIR4279 MIR4281 MIR4284 MIR4285 MIR4289 MIR4290 MIR4291 MIR4292 MIR4294 MIR4295 MIR4296 MIR4299 MIR4300HG MIR4301 MIR4308 MIR4309 MIR431 MIR4310 MIR4312 MIR4314 MIR4316 MIR432 MIR4320 MIR4322 MIR4323
MIR4325 MIR4326 MIR433 MIR4418 MIR4420 MIR4421 MIR4422HG MIR4425 MIR4427 MIR4429 MIR4432HG MIR4434 MIR4435-2HG MIR4436A MIR4437 MIR4443 MIR4444-2 MIR4445 MIR4447 MIR4448 MIR4449 MIR4453HG MIR4455 MIR4456 MIR4457
MIR4458HG MIR4460 MIR4462 MIR4466 MIR4470 MIR4471 MIR4477A MIR4478 MIR4479 MIR4482 MIR4487 MIR4488 MIR4489 MIR4492 MIR4495 MIR4497 MIR4498 MIR449C MIR4500 MIR4500HG MIR4503 MIR4505 MIR4507 MIR4508 MIR4512
MIR4513 MIR4515 MIR4519 MIR451B MIR4520-2 MIR4521 MIR4522 MIR4524A MIR4525 MIR4526 MIR4529 MIR4530 MIR4531 MIR4533 MIR4535 MIR4536-1 MIR4537 MIR4538 MIR4539 MIR4540 MIR455 MIR4632 MIR4633 MIR4634 MIR4635
MIR4637 MIR4638 MIR4641 MIR4645 MIR4648 MIR4650-1 MIR4653 MIR4655 MIR4656 MIR4659A MIR4659B MIR4663 MIR4664 MIR4665 MIR4669 MIR4672 MIR4674 MIR4676 MIR4678 MIR4679-1 MIR4682 MIR4685 MIR4686 MIR4688 MIR4690
MIR4692 MIR4695 MIR4697HG MIR4706 MIR4708 MIR4710 MIR4713 MIR4715 MIR4716 MIR4717 MIR4725 MIR4726 MIR4727 MIR4729 MIR4730 MIR4733 MIR4733HG MIR4734 MIR4736 MIR4737 MIR4739 MIR4740 MIR4744 MIR4746 MIR4747
MIR4749 MIR4752 MIR4754 MIR4755 MIR4756 MIR4757 MIR4764 MIR4766 MIR4767 MIR4769 MIR4777 MIR4783 MIR4787 MIR4790 MIR4795 MIR4797 MIR4798 MIR483 MIR486-1 MIR487B MIR490 MIR493 MIR495 MIR496 MIR4999
MIR499B MIR5002 MIR5003 MIR5008 MIR500A MIR501 MIR5011 MIR502 MIR503 MIR505 MIR5087 MIR5088 MIR5089 MIR5091 MIR5092 MIR5093 MIR5094 MIR5188 MIR5189 MIR518A2 MIR518C MIR5191 MIR5192 MIR5194 MIR5195
MIR519A1 MIR520B MIR532 MIR541 MIR543 MIR544A MIR548AA2 MIR548AG1 MIR548AL MIR548AQ MIR548AT MIR548AW MIR548AX MIR548C MIR548D1 MIR548G MIR548J MIR548S MIR548X2 MIR548XHG MIR550B1 MIR551A MIR551B MIR556 MIR5571
MIR5583-1 MIR5583-2 MIR5587 MIR5588 MIR567 MIR5680 MIR5681A MIR5682 MIR5683 MIR5684 MIR5685 MIR5689HG MIR5690 MIR5691 MIR5695 MIR5696 MIR5698 MIR5699 MIR570 MIR5700 MIR5702 MIR5707 MIR5708 MIR571 MIR572
MIR574 MIR578 MIR5787 MIR583HG MIR584 MIR586 MIR589 MIR592 MIR593 MIR595 MIR596 MIR598 MIR599 MIR600HG MIR601 MIR602 MIR6068 MIR6069 MIR6070 MIR6075 MIR6078 MIR608 MIR6080 MIR6081 MIR6085
MIR6089 MIR609 MIR6090 MIR6126 MIR6127 MIR6130 MIR6131 MIR615 MIR616 MIR618 MIR619 MIR620 MIR623 MIR625 MIR633 MIR634 MIR635 MIR638 MIR640 MIR641 MIR642A MIR647 MIR6499 MIR6500 MIR6504
MIR6508 MIR6515 MIR654 MIR655 MIR656 MIR657 MIR661 MIR662 MIR663B MIR665 MIR6715A MIR6715B MIR6719 MIR6720 MIR6722 MIR6726 MIR6728 MIR6729 MIR6730 MIR6731 MIR6735 MIR6736 MIR6737 MIR6738 MIR6745
MIR6746 MIR6749 MIR6750 MIR6752 MIR6753 MIR6754 MIR6757 MIR6759 MIR6760 MIR6761 MIR6762 MIR6765 MIR6767 MIR6768 MIR6771 MIR6774 MIR6775 MIR6776 MIR6777 MIR6779 MIR6781 MIR6783 MIR6784 MIR6786 MIR6790
MIR6792 MIR6794 MIR6795 MIR6796 MIR6799 MIR6801 MIR6802 MIR6803 MIR6804 MIR6806 MIR6807 MIR6810 MIR6811 MIR6813 MIR6814 MIR6815 MIR6819 MIR6821 MIR6825 MIR6826 MIR6828 MIR6829 MIR6832 MIR6833 MIR6842
MIR6846 MIR6851 MIR6853 MIR6854 MIR6855 MIR6856 MIR6858 MIR6860 MIR6868 MIR6871 MIR6876 MIR6877 MIR6879 MIR6881 MIR6891 MIR6892 MIR6893 MIR7-2 MIR7-3 MIR7-3HG MIR7106 MIR7150 MIR7152 MIR7153 MIR7155
MIR7156 MIR7160 MIR744 MIR759 MIR760 MIR762 MIR762HG MIR766 MIR770 MIR7702 MIR7843 MIR7845 MIR7849 MIR7850 MIR7851 MIR7854 MIR7974 MIR7977 MIR8052 MIR8055 MIR8057 MIR8059 MIR8064 MIR8071-2 MIR8074
MIR8077 MIR8078 MIR8083 MIR8089 MIR873 MIR875 MIR885 MIR889 MIR892C MIR9-1 MIR9-1HG MIR9-3HG MIR921 MIR924HG MIR933 MIR941-1 MIR941-2 MIR941-3 MIR941-4 MIR941-5 MIR942 MIR95 MIR96 MIR99AHG MIR99B
MIRLET7A1 MIRLET7A1HG MIRLET7E MIRLET7F1 MIRLET7G MIRLET7I MIRLET7IHG MIS12 MIS18A MIS18A-AS1 MIS18BP1 MISFA MISO1 MISP MISP3 MITD1 MITF MIX23 MIXL1 MKI67 MKKS MKLN1 MKLN1-AS MKNK1 MKNK2
MKRN1 MKRN2 MKRN2OS MKRN3 MKS1 MKX MLC1 MLEC MLF1 MLF1-DT MLF2 MLH1 MLH3 MLIP-IT1 MLKL MLLT1 MLLT10 MLLT3 MLLT6 MLN MLNR MLPH MLST8 MLX MLXIP
MLXIPL MLYCD MMAB MMACHC MMADHC MMD MMD2 MME MMEL1 MMP1 MMP10 MMP11 MMP13 MMP14 MMP15 MMP16 MMP17 MMP19 MMP2 MMP20 MMP21 MMP23B MMP24 MMP24OS MMP25
MMP26 MMP28 MMP3 MMP7 MMP9 MMRN1 MMRN2 MMS19 MMS22L MMUT MN1 MNAT1 MND1 MNDA MNMIP1 MNS1 MNT MNX1 MNX1-AS2 MOAP1 MOB1A MOB1B MOB2 MOB3A MOB3B
MOB3C MOB4 MOBP MOCOS MOCS1 MOCS2 MOCS2-DT MOCS3 MOG MOGAT1 MOGAT2 MOGAT3 MOGS MOK MON1A MON1B MON2 MORC1 MORC2 MORC2-AS1 MORC3 MORC4 MORF4L1 MORF4L1P5 MORF4L2
MORN1 MORN2 MORN3 MORN4 MORN5 MOS MOSMO MOSPD1 MOSPD2 MOSPD3 MOV10 MOV10L1 MOXD1 MOXD2P MPC1 MPC1L MPC2 MPDU1 MPDU1-AS1 MPDZ MPEG1 MPG MPHOSPH10 MPHOSPH10P1 MPHOSPH6
MPHOSPH8 MPHOSPH9 MPI MPIG6B MPL MPLKIP MPND MPO MPP1 MPP2 MPP3 MPP4 MPP7 MPPE1 MPPE1P2 MPPED1 MPPED2 MPRIP MPST MPV17 MPV17L MPV17L2 MPV17L2P1 MPZ MPZL1
MPZL2 MPZL3 MR1 MRAP MRAP2 MRAS MRC2 MRE11 MREG MRFAP1 MRFAP1L1 MRFAP1L2 MRGBP MRGPRD MRGPRE MRGPRF MRGPRF-AS1 MRGPRG MRGPRG-AS1 MRGPRX11P MRGPRX13P MRGPRX2 MRGPRX3 MRI1 MRLN
MRM1 MRM2 MRM3 MRM3P1 MRNIP MRNIP-DT MRO MROCKI MROH1 MROH2A MROH2B MROH3P MROH5 MROH6 MROH7 MROH8 MROH9 MRPL1 MRPL10 MRPL11 MRPL12 MRPL13 MRPL14 MRPL15 MRPL16
MRPL17 MRPL18 MRPL19 MRPL2 MRPL20 MRPL20-AS1 MRPL21 MRPL22 MRPL23 MRPL24 MRPL27 MRPL28 MRPL2P1 MRPL3 MRPL30 MRPL32 MRPL33 MRPL34 MRPL35 MRPL35P2 MRPL36 MRPL37 MRPL38 MRPL39 MRPL4
MRPL40 MRPL41 MRPL42 MRPL42P6 MRPL43 MRPL44 MRPL45 MRPL46 MRPL47 MRPL48 MRPL49 MRPL50 MRPL51 MRPL52 MRPL53 MRPL54 MRPL55 MRPL57 MRPL57P3 MRPL58 MRPL9 MRPS10 MRPS10P2 MRPS11 MRPS12
MRPS14 MRPS15 MRPS16 MRPS16P3 MRPS17 MRPS18A MRPS18B MRPS18C MRPS2 MRPS21 MRPS21P8 MRPS22 MRPS23 MRPS24 MRPS25 MRPS26 MRPS27 MRPS28 MRPS30 MRPS30-DT MRPS31 MRPS31P1 MRPS31P5 MRPS33 MRPS34
MRPS35 MRPS5 MRPS5P4 MRPS6 MRPS7 MRPS9 MRPS9-AS2 MRRF MRS2 MRS2P1 MRTFA MRTFB MRTO4 MS4A12 MS4A13 MS4A14 MS4A18 MS4A2 MS4A3 MS4A4A MS4A6A MS4A6E MS4A7 MS4A8 MSANTD1
MSANTD2 MSANTD2-AS1 MSANTD2P1 MSANTD3 MSANTD3-TMEFF1 MSANTD4 MSC MSC-AS1 MSH2 MSH3 MSH4 MSH5 MSH5-SAPCD1 MSH6 MSI1 MSI2 MSL1 MSL2 MSL3 MSL3P1 MSLN MSLNL MSMB MSMO1 MSMP
MSN MSR1 MSRA MSRB1 MSRB2 MSRB3 MSS51 MST1 MST1L MST1R MSTN MSTO1 MSX1 MSX2 MT-CO1 MT-CO3 MT-CYB MT-ND1 MT-ND2 MT-ND3 MT-ND4 MT-ND4L MT-ND5 MT-ND6 MT-RNR1
MT-RNR2 MT-TA MT-TC MT-TE MT-TF MT-TG MT-TH MT-TI MT-TL1 MT-TL2 MT-TM MT-TN MT-TP MT-TQ MT-TR MT-TS2 MT-TT MT-TV MT-TW MT-TY MT1A MT1B MT1E MT1F MT1G
MT1H MT1HL1 MT1IP MT1JP MT1M MT1P3 MT1X MT2A MT3 MT4 MTA1 MTA1-DT MTA2 MTA3 MTA3P1 MTAP MTARC1 MTARC2 MTATP6P11 MTATP6P21 MTATP6P26 MTBP MTCH1 MTCH2 MTCH2P3
MTCL1 MTCL2 MTCL3 MTCO1P12 MTCO1P20 MTCO1P3 MTCO2P1 MTCO2P20 MTCO2P32 MTCO2P33 MTCO2P4 MTCO2P5 MTCO3P11 MTCO3P12 MTCO3P2 MTCO3P24 MTCO3P27 MTCO3P28 MTCO3P38 MTCO3P41 MTCO3P46 MTCO3P47 MTCP1 MTCYBP12 MTCYBP15
MTCYBP18 MTCYBP42 MTDH MTDHP1 MTDHP3 MTDHP4 MTDHP5 MTERF1 MTERF2 MTERF3 MTERF4 MTF1 MTF2 MTFMT MTFP1 MTFR1 MTFR1L MTFR2 MTG1 MTG2 MTHFD1 MTHFD1L MTHFD1LP1 MTHFD2 MTHFD2L
MTHFD2P1 MTHFD2P2 MTHFD2P3 MTHFD2P7 MTHFR MTHFS MTHFSD MTIF2 MTIF3 MTLN MTM1 MTMR1 MTMR10 MTMR11 MTMR12 MTMR14 MTMR2 MTMR3 MTMR4 MTMR7 MTMR8 MTMR9 MTMR9LP MTNAP1 MTNAP1P1
MTND1P15 MTND1P16 MTND1P2 MTND1P27 MTND2P27 MTND2P33 MTND2P7 MTND3P19 MTND3P21 MTND3P8 MTND4LP11 MTND4LP13 MTND4LP16 MTND4LP5 MTND4LP9 MTND4P18 MTND4P29 MTND5P11 MTND5P27 MTND5P6 MTND6P12 MTND6P14 MTND6P19 MTND6P3 MTND6P4
MTND6P7 MTNR1A MTNR1B MTO1 MTOR MTOR-AS1 MTPAP MTPN MTR MTRES1 MTREX MTRF1 MTRF1L MTRF1LP1 MTRFR MTRR MTSS1 MTSS2 MTTP MTURN MTUS1 MTUS1-DT MTUS2 MTX1 MTX2
MTX3 MUC1 MUC12 MUC12-AS1 MUC15 MUC16 MUC17 MUC19 MUC20 MUC3A MUC4 MUC5AC MUC5B MUC6 MUCL1 MUCL3 MUL1 MUS81 MUTYH MVB12A MVB12B MVD MVK MVP MX1
MX2 MXD1 MXD3 MXD4 MXI1 MXRA5 MXRA7 MXRA8 MYADM MYADML MYADML2 MYB MYBBP1A MYBL1 MYBL2 MYBPC1 MYBPC2 MYBPH MYBPHL MYC MYCBP MYCBP2 MYCBP2-AS1 MYCBPAP MYCL
MYCN MYCNOS MYCT1 MYD88 MYDGF MYEF2 MYEOV MYG1 MYG1-AS1 MYH1 MYH10 MYH11 MYH14 MYH3 MYH7 MYH7B MYH9 MYH9-DT MYHAS MYL10 MYL11 MYL12-AS1 MYL12A MYL12B MYL2
MYL3 MYL4 MYL5 MYL6 MYL6B MYL6B-AS1 MYL7 MYL9 MYLIP MYLK MYLK2 MYLK3 MYMK MYMX MYNN MYO10 MYO15A MYO15B MYO18A MYO18B MYO19 MYO1A MYO1B MYO1B-AS1 MYO1C
MYO1D MYO1D-DT MYO1E MYO1F MYO1G MYO1H MYO3A MYO3B MYO3B-AS1 MYO5A MYO5B MYO5C MYO6 MYO7A MYO7B MYO9A MYO9B MYOC MYOCD MYOCOS MYOD1 MYOF MYOG MYOM1 MYOM2
MYOM3 MYORG MYOT MYOZ1 MYOZ3 MYPN MYPOP MYRF MYRFL MYRIP MYSM1 MYT1 MYT1L MYT1L-AS1 MYZAP MZB1 MZF1 MZT1 MZT2A MZT2B N4BP1 N4BP2 N4BP2L1 N4BP2L2 N4BP3
NAA10 NAA11 NAA15 NAA16 NAA20 NAA25 NAA30 NAA35 NAA38 NAA40 NAA50 NAA50P2 NAA60 NAA80 NAAA NAALAD2 NAALADL1 NAALADL2 NAB1 NAB1P1 NAB2 NABP1 NABP2 NACA NACA2
NACA4P NACAD NACAP6 NACC1 NACC2 NADK NADK2 NADK2-AS1 NADSYN1 NAE1 NAF1 NAGA NAGK NAGLU NAGPA NAGPA-AS1 NAGS NAIF1 NAIPP3 NALCN NALCN-AS1 NALF1 NALF2 NALT1 NAMPT
NAMPT-AS1 NAMPTP1 NANOS1 NANOS2 NANOS3 NANP NANS NAP1L1 NAP1L1P1 NAP1L2 NAP1L3 NAP1L4 NAPA NAPB NAPEPLD NAPG NAPRT NAPSA NAPSB NARF NARF-AS2 NARS1 NARS1P2 NARS2 NARS2-AS1
NASP NAT1 NAT10 NAT14 NAT16 NAT8 NAT9 NATD1 NAV1 NAV2 NAV2-AS3 NAV3 NAXD NAXD-AS1 NAXE NAXEP1 NAXEP2 NBAS NBDY NBEA NBEAL1 NBEAL2 NBEAP4 NBN NBPF1
NBPF11 NBPF12 NBPF14 NBPF15 NBPF19 NBPF21P NBPF25P NBPF26 NBPF3 NBPF9 NBR1 NBR2 NCALD NCAM1 NCAM1-AS2 NCAM2 NCAN NCAPD2 NCAPD3 NCAPG NCAPG2 NCAPH NCAPH2 NCBP1 NCBP2
NCBP2-AS1 NCBP2AS2 NCBP3 NCCRP1 NCDN NCEH1 NCF2 NCF4 NCF4-AS1 NCK1 NCK1-DT NCK2 NCKAP1 NCKAP1L NCKAP5 NCKAP5-AS2 NCKAP5L NCKIPSD NCLN NCMAP NCOA1 NCOA2 NCOA3 NCOA4 NCOA5
NCOA5LP NCOA6 NCOA7 NCOR1 NCOR2 NCR1 NCR2 NCR3 NCR3LG1 NCS1 NCSTN NCSTNP1 NDC1 NDC80 NDE1 NDEL1 NDFIP1 NDFIP2 NDFIP2-AS1 NDN NDNF NDOR1 NDP NDRG1 NDRG2
NDRG3 NDRG4 NDST1 NDST2 NDST3 NDUFA1 NDUFA10 NDUFA11 NDUFA12 NDUFA13 NDUFA2 NDUFA3 NDUFA5 NDUFA6 NDUFA6-DT NDUFA7 NDUFA8 NDUFA9 NDUFAB1 NDUFAB1P1 NDUFAF1 NDUFAF2 NDUFAF2P1 NDUFAF3 NDUFAF4
NDUFAF5 NDUFAF6 NDUFAF7 NDUFAF8 NDUFB1 NDUFB10 NDUFB10P2 NDUFB11 NDUFB2 NDUFB2-AS1 NDUFB3 NDUFB4 NDUFB4P1 NDUFB4P8 NDUFB5 NDUFB5P1 NDUFB6 NDUFB7 NDUFB8 NDUFB8P2 NDUFB9 NDUFC1 NDUFC2 NDUFC2-KCTD14 NDUFS1
NDUFS2 NDUFS3 NDUFS4 NDUFS5 NDUFS6 NDUFS6P1 NDUFS7 NDUFS8 NDUFV1 NDUFV1-DT NDUFV2 NDUFV2-AS1 NDUFV2P1 NDUFV3 NEAT1 NEB NEBL NECAB1 NECAB2 NECAB3 NECAP1 NECAP2 NECTIN1 NECTIN1-AS1 NECTIN2
NECTIN3 NECTIN4 NEDD1 NEDD4 NEDD4L NEDD8 NEDD8-MDP1 NEDD9 NEFH NEFHP2 NEFL NEFM NEGR1 NEGR1-IT1 NEIL1 NEIL2 NEIL3 NEK1 NEK10 NEK11 NEK2 NEK2-DT NEK3 NEK4 NEK4P2
NEK5 NEK6 NEK7 NEK8 NEK9 NELFA NELFB NELFCD NELFE NELL1 NELL2 NEMF NEMP1 NEMP2 NEMP2-DT NENF NENFP3 NEO1 NEPRO-AS1 NES NET1 NETO1 NETO2 NEU1 NEU2
NEU3 NEU4 NEUID NEURL1 NEURL1-AS1 NEURL1B NEURL2 NEURL3 NEURL4 NEUROD1 NEUROD2 NEUROD4 NEUROG1 NEUROG2 NEUROG2-AS1 NEUROG3 NEXMIF NEXN NEXN-AS1 NF1 NF1P5 NF2 NFAM1 NFASC NFAT5
NFATC1 NFATC2 NFATC2IP NFATC2IP-AS1 NFATC3 NFATC4 NFE2 NFE2L1 NFE2L1-DT NFE2L2 NFE2L3 NFE4 NFIA NFIA-AS1 NFIA-AS2 NFIB NFIB-AS1 NFIC NFIL3 NFIX NFKB1 NFKB2 NFKBIA NFKBIB NFKBID

Factor: ERG (ETS transcription factor ERG)
